GO0046677 response to antibiotic
Mus musculus, miEAA, miRWalk GO mature

microRNAs (9):
mmu-miR-122-5p, mmu-miR-324-3p, mmu-miR-541-5p, mmu-miR-223-3p, mmu-miR-425-5p, mmu-miR-326-3p, mmu-miR-206-3p, mmu-miR-7b-5p, mmu-miR-375-3p
